Organism: Rattus norvegicus
Source: NCI-Nature Pathway Interaction Database, Enrichment Map gene sets
Note: members projected from human orthologs

Genes (21):
Cngb1, Gnb1, Rho, Cnga1, Pde6a, Gucy2f, Gucy2e, Rpe65, Gnat1, Rgs9, Sag, Gngt1, Pde6b, Guca1b, Guca1a, Rdh12, Grk1, Gnb5, Lrat, Rgs9bp, Slc24a1

Pathway: Visual signal transduction: Rods
